Human rhinovirus B35 2A
Homo sapiens, Enrichr library Virus-Host PPI P-HIPSTer 2020

Set type: human proteins that interact, or are predicted to interact, with a virus or viral protein
Resource: http://phipster.org/

Genes (16):
ARHGEF4, BAG3, FN1, GRB2, NPM1, SFN, SRC, STAT1, STAT3, SUMO2, YWHAB, YWHAE, YWHAG, YWHAH, YWHAQ, YWHAZ
